NFATC2IP
Homo sapiens, miEAA, NPInter mature

microRNAs (34):
- hsa-miR-155-3p
- hsa-miR-641
- hsa-miR-4255
- hsa-miR-320d
- hsa-miR-142-3p
- hsa-miR-377-3p
- hsa-miR-181b-5p
- hsa-miR-320a-3p
- hsa-miR-3154
- hsa-miR-1253
- hsa-miR-892a
- hsa-miR-1204
- hsa-miR-488-3p
- hsa-miR-181d-5p
- hsa-miR-30c-1-3p
- hsa-miR-181c-3p
- hsa-miR-1193
- hsa-miR-340-3p
- hsa-miR-4262
- hsa-miR-186-3p
- hsa-miR-541-3p
- hsa-miR-4273
- hsa-miR-30c-2-3p
- hsa-miR-1265
- hsa-miR-31-5p
- hsa-miR-181a-3p
- hsa-miR-760
- hsa-miR-92a-1-5p
- hsa-miR-3162-5p
- hsa-miR-320c
- hsa-miR-545-3p
- hsa-miR-193b-3p
- hsa-miR-320b
- hsa-miR-223-3p
